# peptidyl-lysine N6-acetylation

Organism: Homo sapiens
Source: Gene Ontology annotations
Aspect: biological process
Evidence codes: IDA direct assay

The acetylation of the peptidyl-lysine of proteins to form the derivative peptidyl-N6-acetyl-L-lysine.

Genes annotated directly (2):
- NAT8 (N-acetyltransferase 8 (putative)): involved in, IDA PMID:19011241; IDA PMID:24556617
- NAT8B (N-acetyltransferase 8B (putative, gene/pseudogene)): involved in, IDA PMID:19011241; IDA PMID:24556617

Identifier: GO:0018003
Parent terms: is a internal peptidyl-lysine acetylation
